IL-1 signaling pathway
Homo sapiens, miEAA, miRPathDB WikiPathways mature

microRNAs (59):
hsa-miR-1178-5p hsa-miR-125a-5p hsa-miR-126-3p hsa-miR-132-3p hsa-miR-138-5p hsa-miR-143-3p hsa-miR-145-5p hsa-miR-146a-5p hsa-miR-146b-3p hsa-miR-146b-5p hsa-miR-155-3p hsa-miR-155-5p hsa-miR-15a-5p hsa-miR-15b-5p hsa-miR-17-5p hsa-miR-181a-5p hsa-miR-188-5p hsa-miR-193a-3p hsa-miR-195-5p hsa-miR-196b-5p hsa-miR-199a-3p hsa-miR-19a-3p hsa-miR-200b-3p hsa-miR-200c-3p hsa-miR-203a-3p
hsa-miR-2054 hsa-miR-21-5p hsa-miR-214-3p hsa-miR-218-1-3p hsa-miR-3134 hsa-miR-3178 hsa-miR-34a-5p hsa-miR-34b-3p hsa-miR-3680-5p hsa-miR-371b-3p hsa-miR-3927-5p hsa-miR-424-5p hsa-miR-4261 hsa-miR-451a hsa-miR-4524a-5p hsa-miR-4524b-5p hsa-miR-4689 hsa-miR-4703-3p hsa-miR-4711-3p hsa-miR-487a-3p hsa-miR-494-3p hsa-miR-496 hsa-miR-497-5p hsa-miR-548e-5p hsa-miR-550a-3p
hsa-miR-5588-3p hsa-miR-625-3p hsa-miR-668-3p hsa-miR-6853-5p hsa-miR-6883-3p hsa-miR-708-5p hsa-miR-887-3p hsa-miR-892b hsa-miR-9-3p
